Organism: Homo sapiens
Source: Enrichr library GeDiPNet 2023
Set type: genes associated with a disease
Resource: http://gedipnet.bicnirrh.res.in/

Genes (17):
- CD28 (CD28 molecule)
- CTLA4 (cytotoxic T-lymphocyte associated protein 4)
- DDB2 (damage specific DNA binding protein 2)
- ERCC2 (ERCC excision repair 2, TFIIH core complex helicase subunit)
- ERCC3 (ERCC excision repair 3, TFIIH core complex helicase subunit)
- ERCC4 (ERCC excision repair 4, endonuclease catalytic subunit)
- ERCC5 (ERCC excision repair 5, endonuclease)
- ERCC6 (ERCC excision repair 6, chromatin remodeling factor)
- FAM111B (FAM111 trypsin like peptidase B)
- FERMT1 (FERM domain containing kindlin 1)
- LMNA (lamin A/C)
- POLH (DNA polymerase eta)
- RECQL4 (RecQ like helicase 4)
- TNFRSF1B (TNF receptor superfamily member 1B)
- USB1 (U6 snRNA biogenesis phosphodiesterase 1)
- XPA (XPA, DNA damage recognition and repair factor)
- XPC (XPC complex subunit, DNA damage recognition and repair factor)

Set: Poikiloderma
